GNE-477
Homo sapiens, Probes & Drugs

Targets (7):
- PIK3CG (phosphatidylinositol-4,5-bisphosphate 3-kinase catalytic subunit gamma): biochemical pActivity 7.82
- MTOR (mechanistic target of rapamycin kinase): biochemical pActivity 7.68; cellular pActivity 7.68
- PIK3CB (phosphatidylinositol-4,5-bisphosphate 3-kinase catalytic subunit beta): biochemical pActivity 7.07
- PIK3CD (phosphatidylinositol-4,5-bisphosphate 3-kinase catalytic subunit delta): biochemical pActivity 8.26
- RPTOR (regulatory associated protein of MTOR complex 1): biochemical pActivity 7.68
- PIK3CA (phosphatidylinositol-4,5-bisphosphate 3-kinase catalytic subunit alpha): biochemical pActivity 8.4
- MLST8 (MTOR associated protein MLST8): biochemical pActivity 7.68
